GO term: cytidylyltransferase activity
Species: Xenopus tropicalis
Database: Gene Ontology annotations
Description: Catalysis of the transfer of a cytidylyl group to an acceptor.
Identifier: GO:0070567
Parent terms: is a nucleotidyltransferase activity
Child terms with annotated genes: choline-phosphate cytidylyltransferase activity (2); ethanolamine-phosphate cytidylyltransferase activity (1); phosphatidate cytidylyltransferase activity (3); CCA tRNA nucleotidyltransferase activity (1); N-acylneuraminate cytidylyltransferase activity (1); D-ribitol-5-phosphate cytidylyltransferase activity (1)
Aspect: molecular function
Evidence codes: IEA electronic annotation; ISS sequence or structural similarity

Genes annotated directly (1):
- crppa (CDP-L-ribitol pyrophosphorylase A): enables, IEA; ISS

Further genes annotated to more specific terms (8):
cds2 pcyt2 tamm41 trnt1 cmas pcyt1b pcyt1a cds1
